acetylserotonin O-methyltransferase activity
Macaca mulatta, Gene Ontology annotations

Catalysis of the reaction: S-adenosyl-L-methionine + N-acetylserotonin = S-adenosyl-L-homocysteine + melatonin. Melatonin is also known as N-acetyl-5-methoxytryptamine.

Identifier: GO:0017096
Parent terms: is a O-methyltransferase activity; is a S-adenosylmethionine-dependent methyltransferase activity
Aspect: molecular function
Evidence codes: IBA biological aspect of ancestor; IEA electronic annotation; ISS sequence or structural similarity

Genes annotated directly (1):
- ASMT (acetylserotonin O-methyltransferase): enables, IBA; IEA; ISS
